# BIOCARTA_TFF_PATHWAY

Organism: Homo sapiens
Source: MSigDB C2, Enrichment Map gene sets

Genes (21):
- APAF1 (apoptotic peptidase activating factor 1)
- BAD (BCL2 associated agonist of cell death)
- CASP9 (caspase 9)
- EGFR (epidermal growth factor receptor)
- ERBB2 (erb-b2 receptor tyrosine kinase 2)
- GH1 (growth hormone 1)
- GHR (growth hormone receptor)
- GRB2 (growth factor receptor bound protein 2)
- HRAS (HRas proto-oncogene, GTPase)
- ITGB1 (integrin subunit beta 1)
- MAPK1 (mitogen-activated protein kinase 1)
- MAPK3 (mitogen-activated protein kinase 3)
- MUC2 (mucin 2, oligomeric mucus/gel-forming)
- PIK3CA (phosphatidylinositol-4,5-bisphosphate 3-kinase catalytic subunit alpha)
- PIK3R1 (phosphoinositide-3-kinase regulatory subunit 1)
- RHOA (ras homolog family member A)
- SHC1 (SHC adaptor protein 1)
- SOS1 (SOS Ras/Rac guanine nucleotide exchange factor 1)
- TFF1 (trefoil factor 1)
- TFF2 (trefoil factor 2)
- TFF3 (trefoil factor 3)
